Organism: Homo sapiens
Source: Enrichr library BioPlex 2017
Set type: proteins that physically interact with the named protein or belong to its complex
Resource: http://bioplex.hms.harvard.edu/

Genes (43):
ABCB8, ADGRE5, ADIPOR1, CHAMP1, CHPT1, CKAP2, CMTM4, CXCR4, DAGLB, DOLK, EMSY, GPR50, GPRC5B, GPRC5C, HDLBP, HEATR3, HELLS, INTS5, ITCH, KDELR3, KNTC1, MCM10, MOSPD2, MPC2, MTX1,
MTX3, NEDD4, NEDD4L, NFRKB, ORC5, POGZ, SLC25A24, SNAPIN, STX5, STX8, STXBP4, THAP12, TMEM186, TNPO3, TPCN1, TSPAN3, TTYH3, WWOX

Gene list: TMEM171
